Organism: Homo sapiens
Source: Harmonizome dataset GeneRIF Biological Term Annotations
Set type: biological term
Association: gene-biological term associations from literature-supported statements describing functions of genes
Measurement: association by literature curation

Genes (61):
- ABCA12 (ATP binding cassette subfamily A member 12)
- ABCC11 (ATP binding cassette subfamily C member 11)
- ADRA2A (adrenoceptor alpha 2A)
- AGTR2 (angiotensin II receptor type 2)
- ALB (albumin)
- AQP3 (aquaporin 3 (Gill blood group))
- ARRB2 (arrestin beta 2)
- ASPRV1 (aspartic peptidase retroviral like 1)
- ATP1B1 (ATPase Na+/K+ transporting subunit beta 1)
- ATP6AP2 (ATPase H+ transporting accessory protein 2)
- BMP4 (bone morphogenetic protein 4)
- C3 (complement C3)
- CCL3 (C-C motif chemokine ligand 3)
- CCR7 (C-C motif chemokine receptor 7)
- CD36 (CD36 molecule (CD36 blood group))
- CFH (complement factor H)
- CX3CL1 (C-X3-C motif chemokine ligand 1)
- EDN1 (endothelin 1)
- ESR1 (estrogen receptor 1)
- FLG (filaggrin)
- GAS6 (growth arrest specific 6)
- GCG (glucagon)
- HAMP (hepcidin antimicrobial peptide)
- HLA-C (major histocompatibility complex, class I, C)
- HMCN1 (hemicentin 1)
- HTRA1 (HtrA serine peptidase 1)
- IL1B (interleukin 1 beta)
- IL6 (interleukin 6)
- IL6R (interleukin 6 receptor)
- KIR2DS2 (killer cell immunoglobulin like receptor, two Ig domains and short cytoplasmic tail 2)
- LACRT (lacritin)
- MAPT (microtubule associated protein tau)
- MC4R (melanocortin 4 receptor)
- MUC1 (mucin 1, cell surface associated)
- MUC16 (mucin 16, cell surface associated)
- MUTYH (mutY DNA glycosylase)
- NOS2 (nitric oxide synthase 2)
- NOS3 (nitric oxide synthase 3)
- NQO1 (NAD(P)H quinone dehydrogenase 1)
- OGG1 (8-oxoguanine DNA glycosylase)
- OPRM1 (opioid receptor mu 1)
- OXTR (oxytocin receptor)
- PLTP (phospholipid transfer protein)
- PRR4 (proline rich 4)
- ROBO1 (roundabout guidance receptor 1)
- RORA (RAR related orphan receptor A)
- S100A8 (S100 calcium binding protein A8)
- S100A9 (S100 calcium binding protein A9)
- SERPINF1 (serpin family F member 1)
- SPDEF (SAM pointed domain containing ETS transcription factor)
- SPRR1B (small proline rich protein 1B)
- SSTR5 (somatostatin receptor 5)
- SUCNR1 (succinate receptor 1)
- TLR10 (toll like receptor 10)
- TLR8 (toll like receptor 8)
- TNF (tumor necrosis factor)
- TPO (thyroid peroxidase)
- VEGFA (vascular endothelial growth factor A)
- VIPR1 (vasoactive intestinal peptide receptor 1)
- XDH (xanthine dehydrogenase)
- ZFAND2B (zinc finger AN1-type containing 2B)

Gene set: dry
